Organism: Candidozyma auris
Source: Gene Ontology annotations
Aspect: biological process
Evidence codes: IEA electronic annotation

Genes annotated directly: acts upstream of or within, IEA (4):
B9J08_002308, B9J08_002611, B9J08_004239, B9J08_005295

Further genes annotated to more specific terms (1):
B9J08_004364

GO term: plasma membrane organization
A process that is carried out at the cellular level which results in the assembly, arrangement of constituent parts, or disassembly of the plasma membrane.
Identifier: GO:0007009
Synonyms: plasma membrane organisation
Parent terms: is a membrane organization; part of endomembrane system organization
Child terms with annotated genes: plasma membrane phospholipid scrambling (1)
